Organism: Homo sapiens
Source: Enrichr library Orphanet Augmented 2021
Set type: genes associated with a disease
Resource: http://www.orphadata.org/

Genes (100):
GTF2I MTSS2 SGSM2 CELSR2 CDC42BPB WDR19 ARVCF KATNIP PRRC2B ABL1 MYH10 ASAP3 CNOT12 IFT140 DAB2IP CMTM4 ARHGAP39 BBS1 MPDZ DLG5 PLXNA1 SPTAN1 PACS2 NINL NLGN2
STK36 MAST2 ATN1 SMG6 TNPO2 PLXNB1 MAGI1 IFT122 TMEM94 HDLBP NYNRIN UNC13B MAPK8IP1 PTPRU ARHGAP35 ADCY6 MTCL2 TAOK2 DYNC1H1 CEP170B RAI1 GOLGA2P7 ZNF629 ZC3H7B ADGRB2
RAB11FIP3 IFT172 PKD1 DDR1 OSCP1 CUL7 ZNF664 CLSTN1 WDR27 AGAP1 B9D1 MUM1 EPN2 HERC2 MEGF8 CCDC40 ARHGEF17 RBFOX2 CCDC74B USP54 GTF3C1 TSC2 SUN1 NUMA1 ZMYM3
PTPRS DENND2B DNAI1 USP22 OBSL1 ACACA ATP2A2 TP53BP1 LRP4 CSPG4P10 CASKIN2 PRPF40B ADAMTS13 MAPK15 TSNAXIP1 DYNC2H1 TBC1D16 SPTBN2 EPB41L1 MATCAP1 DCTN1 INTS3 DRC4 SEPTIN8 ZFYVE9

Set: Saldino-Mainzer syndrome ORPHA:140969
